CASZ1 (castor zinc finger 1)
Homo sapiens, ChEA3 tissue library, innate immunity

Content: genes co-expressed with the factor in samples of this tissue

Co-expressed genes (300):
SLCO5A1 LAMP3 FSCN1 NUB1 BIRC3 CCL22 NR4A3 TMCC2 ETV3 L3MBTL4 ANKRD33B TBC1D13 LY75 DEPP1 GPR157 MAPK11 MAP3K13 KIF2A ANO9 IGSF8 ZC3H7B ARAP2 TTYH2 MST1R BATF3
WDR86 NET1 CGN RFTN1 CASP7 ZDHHC18 KLF5 SCN11A TOMM34 YPEL5 CCL17 MMP25 LYPD3 LONRF1 RP3-339A18.3 PPP1R14A RAB8B BCL2L1 RHOF KB-1125A3.13 DIPK1A PPP1R16B TRAFD1 SEMA7A KCNN1
SINHCAF PRPF38AP2 MYO1G PRRG4 CDK2 TRAF1 MAP3K6 C3orf18 MAP3K14 AP000351.13 HSH2D TMPRSS13 RP11-757O6.6 TBC1D4 WHAMM STAT5A GUCA2B FNBP1 CFLAR EHHADH CD274 TXN SOCS2 TIAM1 ABTB2
LORICRIN CD83 CNOT10 ZBTB38 CD207 BIRC2 ZER1 RAB30 ZNF496 GADD45A ITPRIPL2 ANXA6 ZBED10P SPRED2 KIAA1671 VAV2 CBR3 NCK2 IL17REL TGFA STK4 CCR12P EDEM1 CYP4Z1 H6PD
TDRD7 CLIC2 NIBAN1 GPR171 EDARADD SINHCAFP1 HMGN3 PALLD ABCA5 SPINT2 CRLF2 BMAL2 ZNF620 ARHGEF17 NAA25 CD40 DHX58 PVR CYP21A2 GTPBP1 ADAM19 IER5 AGFG2 AUH ANTXR2
TRADD RP11-5P18.10 KDM2B P2RX3 PLAAT3 ID2 SNX18P26 POGLUT1 RHOT1P1 SOCS1 FNDC11 KB-1125A3.14 N4BP2L1 IL12B TBC1D22B PHLDB3 LRRC32 DAPP1 MUC1 LDAF1 GLS MOCOS HPRT1 PARP10 LAD1
TRIP10 CYTH1 AGRN EOLA2 C19orf12 IZUMO4 HELZ2 MYLIP NAV1 PPP1R15B TNFAIP1 C17orf58 JADE2 SAMSN1 JADE3 LRSAM1 RUBCN CBLN3 CGNL1 PLAGL1 NONOP2 DCAF6 STK24 DENND1B GOLGA8K
CISH AC234582.2 ARL6IP6 CHST7 TMEM41A GRSF1 EHF BCL9L RP11-152F13.10 TNFRSF11B USP35 MAPKBP1 GPR132 GP1BA CYP7B1 CMTR1 FAM131C REPIN1 AC234582.1 CD86 FOXO1 NFIL3 PTGIR EPSTI1 NFKB1
CCSER2 HYAL3 RAB5B SLC37A1 FAM177A1 CDYL2 TMEM131 ENO1P1 RHOV CD80 CERS6 LRRC61 SIAH2 LRRC1 TMEM268 TENT4A MCOLN2 PDGFRL LSR SESN3 PML NIM1K RAB2B CCDC71L TFG
DUSP22 HAPLN3 CGAS MTMR4 ISG20 LRRC3 IL1R1 BCL2L11 HOMER2 CYYR1 RELB PLEKHA5 PPP2R3A BCL2L13 RP5-1028K7.3 RNF31 FOXD4L1 ZNFX1 BAZ2A MTHFD2 IFFO2 ATXN7 SHFL OPTN ANO7L1
APOL1 CYP4F35P AKIRIN1 ST8SIA4 PRRT3 CCNG2 ZBTB42 UBE2Z REL SPINDOC NUDT19P3 NTN1 TMEM139 RNF19B NDE1 HIRA RNF115 CCR7 STAT3 HERC6 CTNNA1 NRP2 EZH2 PNRC1 TRIM26
TAP1 STRIP2 TSPAN33 GKN3P MOV10 IL4I1 ALG2 TP53BP2 MREG ZBTB10 DENND5A IL15RA MARCHF9 PLA1A SLAMF7 ORMDL3 HESX1 C17orf67 DUSP5 RNF213 SPATS2L INSM2 GRAMD1A PI4K2B FSCN1P1
